Organism: Homo sapiens
Source: Harmonizome dataset COSMIC Cell Line Gene Mutation Profiles
Set type: cell line
Association: gene-cell line associations by mutation of gene in cell line
Measurement: gene mutation by data aggregation

Genes (428):
ABCA7 ABI3BP ABLIM3 ACACB ACMSD ACSS1 ADAMTS2 ADAMTS5 ADAMTS8 ADGRV1 AFAP1 AGAP1 AGAP7P AGO2 AGPAT4 AKNA AKNAD1 ALOX15B AMBRA1 ANKHD1 ANKHD1-EIF4EBP3 ANKRD16 ANKRD28 APC2 ARFGAP3
ARHGAP45 ASAP1 ASH1L ASPM ASTN1 ATMIN ATN1 ATOH8 ATP13A2 ATP1A2 ATXN7L1 AXDND1 B4GALNT2 B4GALT3 BARHL1 BAZ1B BBS5 BCR BDNF BLTP1 BTBD7 C2CD2 CACNA1E CACNA1I CACNG8
CALCOCO2 CAND2 CASR CCDC158 CCDC54 CCDC8 CCDC97 CD180 CDH20 CDH23 CDH9 CEBPZ CELSR2 CENPF CENPN CFAP144P1 CFB CHD7 CHID1 CHMP4C CHRNB4 CLASP2 CLCA1 CLIC1 CLK1
CLTC CNOT12 COG1 COL4A4 COL5A3 COL6A1 COX7A2 CPEB4 CPVL CSMD1 CSMD3 CTCF CTNNB1 CTSE CTTNBP2NL CUBN CUL9 DAAM1 DAB1 DAGLB DCAF4 DCAF7 DCBLD2 DCDC2 DCST1
DDB1 DDX11 DDX53 DDX54 DGKQ DHRS9 DHX36 DLC1 DMKN DNAH14 DNAH2 DNAH3 DNAH5 DNAH7 DNAJC13 DOP1B DST DXO DYNC2H1 DZIP3 E2F7 ECH1 ECHDC2 EEF1E1 EFHC1
EFNA1 EHBP1L1 EIF5A ELMOD3 ELP3 ENPP1 EPC2 EPHB3 EPS8L2 EVC2 EZH2 F12 F13A1 FAM131A FAM149A FAM50A FANCA FASTKD4 FBF1 FBXO17 FER1L5 FER1L6 FILIP1 FLAD1 FLG
FLRT1 FMN1 FN1 FOXO4 FRMPD1 FSTL5 GAREM1 GATA6 GBA1 GFI1 GLI2 GNB1 GNL1 GNPDA1 GOLGB1 GORASP2 GSDME GTSE1 H3-3B HECTD1 HELZ2 HGF HRG HSD17B8 HSDL1
HSPA6 HYAL4 IGSF21 IL4I1 IL6ST ILK IRF4 JRKL KIAA1671 KIF18A KIF1B KIF4B KIFC2 KIR2DL1 KIRREL2 KLB KMT5B KRT17P1 KRT38 KRTAP10-9 KRTAP27-1 KRTAP4-6 KRTAP5-7 LARS2 LASP1
LDB2 LINS1 LLGL2 LMBRD2 LMF1 LONP1 LPIN1 LRBA LRFN1 LRFN2 LRP2 LRRC37B LRRC66 MAGEB18 MAP3K11 MAP3K15 MAST1 MBTPS1 MCM3 ME2 METTL17 MFHAS1 MGAM MGAT2 MORC2
MRPL9 MRPS18B MSH3 MTBP MTSS1 MUC1 MUC17 MUC4 MYL1 MYO1G NAA16 NACA NAV3 NCALD NCOA2 NDST1 NECAP1 NEIL1 NIPBL NLRP1 NLRP6 NLRP7 NPAS4 NPHP4 NR1H4
NRAS NUF2 NUP188 NUP35 NUSAP1 OBSCN ODAD4 OPN1SW OR10C1 OR10K1 OR10P1 OR2V2 OR4K5 OR5D18 OSGEPL1 P2RY11 PACSIN3 PADI3 PAK3 PAPOLG PAPPA2 PAQR7 PARP1 PAX3 PCDH15
PCDH17 PCDHGC5 PCNT PDCD11 PDE4DIP PDGFC PDIA5 PDPR PEG3 PHOX2B PIGS PKD1 PKD2 PKHD1 PLCH1 PLCL1 PLEKHA4 PNPLA8 POC5 POLR3GL POTED PPAN-P2RY11 PPP1R14B PPP1R18 PPP1R9A
PRAMEF14 PRDM16 PREX1 PRPF8 PSMB11 PTDSS1 PTK2B PUF60 PURB PUS7L RAB19 RABGGTB RAD17 RBM12B RBM8A RCOR2 RDH5 RELT RERG RFPL4A RHOBTB3 RLN1 RNF19B RNF31 RNF4
RNPC3 RNPEPL1 ROBO3 ROM1 RPL18 RPS3 RTKN RTTN SACK1H SAMD9 SAMD9L SAMHD1 SAXO1 SDK1 SDR16C5 SEC14L5 SETD1A SETX SIPA1L3 SLC12A3 SLC16A12 SLC22A16 SLC27A4 SLC29A1 SLC4A2
SLC4A3 SLCO4C1 SMURF2 SNW1 SON SORT1 SOX5 SPSB1 SRGAP2 SRL SRRT SRSF11 STIL STK10 STS SYT11 TANC1 TBATA TBC1D10A TECRL THADA THPO TIPARP TMC4 TMCO1
TMEM132E TMEM170B TMEM86B TMPRSS11F TNFRSF10A TNFRSF17 TNS1 TNS3 TRIM42 TRMT9B TSHZ3 TTC23 TTC6 TTN TULP1 TXNRD3 UACA UBA1 UBR4 UCKL1 UCP2 UNC80 UQCR10 USP2 USP30
USP8 VAC14 VANGL2 VARS1 VCPKMT WDFY4 WDR88 WFDC3 WRAP53 XK ZBTB4 ZDHHC5 ZFHX2 ZFHX4 ZFP14 ZFP36 ZHX2 ZIM2 ZMYM1 ZMYM4 ZNF257 ZNF445 ZNF556 ZNF569 ZNF599
ZNF677 ZNF845 ZSCAN10

Gene set: JJN-3
cell line derived from haematopoietic_and_lymphoid_tissue (Cancer Cell Line Encyclopedia)
